Organism: Danio rerio
Source: FishEnrichr library Phenotype GeneRIF Predicted zscore
Set type: genes predicted for the term from their co-expression with genes already linked to it

Genes (86):
- abcc6a (ATP binding cassette subfamily C member 6a)
- ajuba (ajuba LIM protein)
- amotl2a (angiomotin like 2a)
- apela (apelin receptor early endogenous ligand)
- boc (BOC cell adhesion associated, oncogene regulated)
- ccnd1 (cyclin D1)
- cdh2 (cadherin 2, type 1, N-cadherin (neuronal))
- cdon (cell adhesion associated, oncogene regulated)
- cdx4 (caudal type homeobox 4)
- cemip2 (cell migration inducing hyaluronidase 2)
- col11a2 (collagen, type XI, alpha 2)
- col18a1a (collagen type XVIII alpha 1 chain a)
- col2a1a (collagen, type II, alpha 1a)
- col4a5 (collagen type IV alpha 5 chain)
- col4a6 (collagen, type IV, alpha 6)
- col9a1b (collagen, type IX, alpha 1b)
- cxcl12b (C-X-C motif chemokine ligand 12b)
- cyp26a1 (cytochrome P450 family 26 subfamily A member 1)
- dag1 (dystroglycan 1)
- dla (deltaA)
- dld (deltaD)
- egf (epidermal growth factor)
- elavl1a (ELAV like RNA binding protein 1a)
- entpd5a (ectonucleoside triphosphate diphosphohydrolase 5a)
- epha4a (eph receptor A4a)
- ephb4a (eph receptor B4a)
- ephb4b (eph receptor B4b)
- etv4 (ETS variant transcription factor 4)
- eve1 (even-skipped-like1)
- ewsr1a (EWS RNA binding protein 1a)
- fbl (fibrillarin rRNA 2'-O-methyltransferase)
- fbn3 (fibrillin 3)
- fgfr1a (fibroblast growth factor receptor 1a)
- fgfr2 (fibroblast growth factor receptor 2)
- flncb (filamin C, gamma b (actin binding protein 280))
- fras1 (Fraser extracellular matrix complex subunit 1)
- frem1b (Fras1 related extracellular matrix 1b)
- frem3 (Fras1 related extracellular matrix 3)
- fzd7a (frizzled class receptor 7a)
- fzd7b (frizzled class receptor 7b)
- fzd8a (frizzled class receptor 8a)
- gli1 (GLI family zinc finger 1)
- gli2a (GLI family zinc finger 2a)
- gli2b (GLI family zinc finger 2b)
- gpc4 (glypican 4)
- greb1 (growth regulating estrogen receptor binding 1)
- her1 (hairy-related 1)
- hes6 (hes family bHLH transcription factor 6)
- hmcn2 (hemicentin 2)
- id1 (inhibitor of DNA binding 1, HLH protein)
- igf2bp1 (insulin like growth factor 2 mRNA binding protein 1)
- ihhb (Indian hedgehog signaling molecule b)
- lama1 (laminin subunit alpha 1)
- lamb1a (laminin subunit beta 1a)
- lfng (LFNG O-fucosylpeptide 3-beta-N-acetylglucosaminyltransferase)
- meis3 (myeloid ecotropic viral integration site 3)
- mespbb (mesoderm posterior bb)
- myo18aa (myosin XVIIIAa)
- net1 (neuroepithelial cell transforming 1)
- ngs (notochord granular surface)
- notch3 (notch receptor 3)
- nrarpa (NOTCH regulated ankyrin repeat protein a)
- ntn2 (netrin 2)
- plod1a (procollagen-lysine, 2-oxoglutarate 5-dioxygenase 1a)
- prtgb (protogenin homolog b (Gallus gallus))
- ptch2 (patched 2)
- rasl11b (RAS-like, family 11, member B)
- sae1 (SUMO1 activating enzyme subunit 1)
- sec31a (SEC31 homolog A, COPII coat complex component)
- shhb (sonic hedgehog signaling molecule b)
- smarca4a (SWI/SNF related BAF chromatin remodeling complex subunit ATPase 4a)
- smo (smoothened, frizzled class receptor)
- smyhc1 (slow myosin heavy chain 1)
- sox5 (SRY-box transcription factor 5)
- sox9a (SRY-box transcription factor 9a)
- sparc (secreted protein, acidic, cysteine-rich (osteonectin))
- sulf1 (sulfatase 1)
- tfap2c (transcription factor AP-2 gamma (activating enhancer binding protein 2 gamma))
- vangl2 (VANGL planar cell polarity protein 2)
- vclb (vinculin b)
- wls (Wnt ligand secretion mediator)
- wnt3a (wingless-type MMTV integration site family, member 3A)
- wnt5b (wingless-type MMTV integration site family, member 5b)
- yap1 (Yes1 associated transcriptional regulator)
- znf503 (zinc finger protein 503)
- znf703 (zinc finger protein 703)

Set: somite 15
